Organism: Mus musculus (genes given as human orthologs)
Source: Harmonizome dataset Allen Brain Atlas Adult Mouse Brain Tissue Gene Expression Profiles
Set type: tissue
Association: gene-tissue associations by differential expression of gene across tissues
Measurement: gene expression by in situ hybridization

High expression (890):
SMOC1, SLC2A3, CAMK2D, ILKAP, NHSL1, OXTR, ERC2, SWI5, TRH, BEX1, INTS13, MEIG1, PEA15, GRXCR2, HPS1, ACVR2A, BCL2L2, OTULINL, SEC63, YIPF5, SSR3, PTBP3, ZDHHC6, CENPN, RPS6KB1,
EIF2B2, POLR2K, SMPD4, LYPD1, C6orf141, CLDN19, MYH11, GRHL1, CHMP2B, SERP2, NEURL1, XRCC6, PPP2CA, KCTD6, SDC3, GABRA3, CHIC2, SELENOT, RNF130, PXDN, PSMB5, RBM26, SPACA1, TNFSF4, KLRG1,
TRUB1, DNAJB11, FAM241B, FEM1A, HBS1L, PLCZ1, AK5, NKAIN2, SIX1, RGL1, GTF2F2, GLCE, POGLUT2, TAS1R2, CDH13, KCNC4, CLSPN, SBSN, UXS1, NR2F1, CRIM1, TXNDC9, COL23A1, YPEL1, CNOT9,
CNOT1, PRR3, CARM1, MDP1, KRAS, SAA1, FAM181B, GATB, CBR4, LSM12, PTPN1, ERLEC1, RNF224, EIF4G3, TRHR, AP5M1, CDH4, SHMT1, KIF11, CEP170B, NECTIN1, MTFP1, SLC30A3, FILIP1, TRMT5,
PDCD4, PAK3, TRPC4AP, NME8, CPD, RFC5, CHCHD6, HLCS, PPP1R7, SMPDL3B, SSTR1, EMC3, PLXND1, SLC4A10, SHMT2, KCTD4, MET, SERTM1, BCORL1, RFX3, KBTBD7, PPOX, SHTN1, NCAM2, VPS26B,
DPY30, NFU1, STARD7, RNF121, CCDC80, CCDC42, HINFP, KNG1, GINS3, MAPK8IP2, ULBP1, TMEM263, ANKS4B, CD2BP2, TSPAN13, MACIR, PROZ, FANCE, ZBTB35, PRKCZ, IFT122, IL27, PRKRIP1, EIF4EBP2, CADPS2,
HSD17B10, SMAD3, ARMC10, SLC16A14, SLITRK5, CYP8B1, TRIM24, MRPS31, FBXO6, PDC, MACC1, GSPT2, ZNRF2, NOP16, YAP1, CMTM4, ANKLE2, BRINP3, HRAS, OGFOD1, POMK, B4GALNT3, CHST1, AZIN1, RAB11FIP3,
GPS2, B3GNT4, CENATAC, CROCC, CCNY, CEP15, RAB27A, CDRT4, DACH1, SHPK, PRKAR1A, MARCKSL1, FOXO1, GPRASP1, TCEAL9, SF3A1, CCNE1, SLC25A43, TIA1, CORO1A, CUL1, RAPGEF4, SLC2A10, POFUT4, TRAF1,
STC2, IKZF3, ZXDC, NOL11, KCNF1, FNDC7, KDELR1, GNPAT, TFPT, FNDC3A, ALKBH2, SPATA19, LMAN2L, NIFK, PTRH2, PDK1, ZNF706, AUP1, SIDT1, GTF2E1, CRISPLD1, RCC1L, ZNF395, EFNA1, CCDC60,
HINT2, RAD54L, GPRIN1, NVL, NUCB2, EML6, ROR1, E2F4, XPO7, STYK1, PHYHIP, TRAFD1, SORBS2, MMRN1, PLPPR1, NT5DC2, EIF3B, FYCO1, TPRG1, IRF4, CCDC169, PLEKHF2, TRIM25, CRTC2, ABHD14B,
TRMT2A, ABHD16A, DKC1, MELK, TRPC7, WDR13, LRRN2, ABCA8, FGF13, CRNKL1, FBXL16, COL7A1, SLK, IFT38, XDH, CSRNP2, MYBBP1A, RBM10, DMBT1, PRKD2, LPL, SLC35G6, RREB1, THRA, ELMO2,
DRP2, SYT17, CHL1, ZFP57, CSTPP1, SLCO2B1, CDK9, HNF1B, TMEM183A, RNF214, NEGR1, GOLM2, L2HGDH, AFG3L2, CPLX4, SGCE, CEP55, ATP6V0C, AASDH, YIPF4, PCDH17, NXNL1, FOXJ3, UCMA, ZNF239,
CPNE6, SEPTIN6, COMMD10, EPB42, HTR3A, PICALM, RASGEF1A, KCNV2, PDZRN4, SOX8, ASIC2, KIF23, PRR12, EIF2AK3, WNT8A, RNF2, TM4SF4, MED30, DIO3, DPM2, RPRM, RHBDD1, PPP4R3B, OR2T1, HNRNPUL2,
SPPL3, ANKS1B, CA4, PRPH2, ANKRD10, EPHA6, PEX3, TCEAL5, ATP2B4, TMEM9, PFKFB4, EIPR1, AP1S1, ESPNL, LY6H, MPP2, ARMC7, HAUS8, YLPM1, QSOX2, ATG10, PPM1J, SLC44A4, DHX30, NAA40,
GORAB, FHIP1A, CIMAP2, LHX2, DPPA2, KIN, ULK4, ZFP92, ARSA, IFT52, ACOT12, ACKR1, THOC3, ARHGEF5, GDF9, MYH4, GABRB1, FBXL6, MAPKAPK2, TERB1, CCDC137, CFAP53, FNBP4, RNPEPL1, NCBP1,
PSMA1, GJB2, SH3PXD2A, PLA2G15, NKAP, TSR3, PGM2L1, ZFAND3, SLC7A14, TMEM39B, OLA1, CELF3, COL4A1, TGM5, WDR47, TMEM9B, TM9SF2, ACTN1, RAC1, AP3M2, ZFP37, ITGB8, PCNX1, ZNF593, PTPRK,
CD247, QTRT1, RRP7A, ZFAND5, EIF3C, TRAPPC6B, EGLN2, NMT2, PI15, FBH1, IL25, PGBD5, ATAD1, LTK, RPS7, EEFSEC, CRIPT, B4GALT3, COPG1, CAMK2B, NADK, PKHD1, CRB1, CACNA2D1, RTN1,
ACTN4, DDX25, SMARCE1, ERCC3, PGBD1, NLE1, DPM1, UNC13B, PLEK2, SGIP1, ECHDC2, TBPL1, RCC1, PCSK9, SMURF2, PTGER4, CYP3A5, DCTPP1, ANKZF1, ANGEL2, NABP2, ZDHHC21, GJB5, PGBDF, TTC28,
VPS4A, UNCX, ARPC3, ACTG1, GMIP, AUTS2, ERN2, MIP, PCGF6, BOP1, E2F2, CDKN2C, MRPL52, BTG3, STIM1, CCNB3, SLC25A22, PRKAR1B, C11orf58, ECEL1, RAB24, AHSG, FUT2, VLDLR, ZP2,
CRY2, DERL1, ARHGEF9, ABTB1, TPP1, PBX2, TCP1, PTX3, RNF167, CDH16, FBXO45, SLC25A35, MYO5B, NCOA2, C8orf34, SLC25A23, TMLHE, KRT23, B4GALT6, TNPO3, ABHD16B, IL21R, PLSCR3, GPR85, AP2A2,
TWSG1, ICA1, STX12, ARSB, ADGRL2, SMC2, ST14, CETN3, ADCY9, HNRNPK, AP1G2, RGS18, UHRF2, AP2S1, GTF2A2, SELENOO, KRT12, MTCL3, PCSK2, NLGN2, GORASP1, INTU, DNAJC10, HPCAL4, XKR8,
USH1C, FGF2, RNF10, C12orf57, TSPAN31, REEP6, CCT2, SELENOK, SLC25A26, ATP6V0A2, PPP1R2, PKIA, USP16, ACTR2, SLC15A1, IL24, ADAM33, GNPNAT1, TLX1, UNC5A, NAA16, PARD6B, OTOL1, DUS1L, GRK3,
HAT1, CEP95, SMARCC1, CPA3, STN1, SLC36A3, GCC2, CCDC181, SIKE1, FGD2, MRPL27, ARHGDIA, CPT1C, DRC1, LARP1, TMC3, CD28, UNC5D, GAL3ST3, RDH12, MBD1, TCEAL6, MPHOSPH6, CD40LG, CFAP20,
CABIN1, GABRB3, SNU13, TMEM52B, POC1A, TOMM6, ELK1, ZNF226, GNG7, CCL4, LRRC42, MDFIC, RIBC2, MARK3, POLA2, PALMD, ACTL6B, ARF3, MACROD2, IL18BP, ATP6AP1, DYNC1LI1, PLA2G2C, DUSP26, GRIN2D,
STRC, SOWAHA, EDAR, FGD4, ZNF627, COLGALT1, ELOA, MCEE, PJA2, LAMB3, NANP, SLC25A36, HNRNPD, TIMM17B, PAX9, BCAT2, RIN1, SARAF, CFAP276, DHRS11, SLC26A2, DLG5, ZKSCAN8, HSD17B4, SLC44A3,
ITPRIPL1, GALNT18, RSL24D1, CXCR6, EPB41L4B, PUS10, HEYL, ARHGEF12, CMPK1, LIM2, C9orf85, METRNL, NPTX1, LY96, SYT14, KLB, NUCKS1, EIF2S1, PRPH, RASAL1, N4BP2L1, MAPK3, C2CD5, KDM6A, BTBD7,
SUGP2, MESP1, ANGPT2, MANBAL, GSDMA, JUNB, MAGEB5, DNAJC16, DENND10, TTC14, WSB2, NRAS, SIN3B, PECR, GABRA2, PPP2R1A, TNRC6C, CBX3, TMUB2, USP10, LIME1, UBIAD1, DDI2, LMO7, SDCCAG8,
WIPF1, BTK, TEK, SLC75A1, NELL2, VIL1, UCP2, CRACR2A, KRT1, TBC1D10B, DSC3, MAPRE1, RIOX2, BID, NAA20, QTRT2, GLB1L2, LECT2, CWC27, ABCC6, PRXL2C, LENEP, NPBWR1, GDF6, SMARCA2,
SPTLC1, FAM162A, NUP43, GALNT16, MAML3, NNMT, SPRYD4, SHCBP1L, SAMD12, PRDX2, FBXO16, ZCCHC9, AP4B1, HSF1, OSBPL10, ARMH3, KDM6B, ZNF436, FZD3, LRRC57, CMBL, KIF18A, DBN1, PRKAG2, ZIC4,
RUNX3, PRPF19, BRINP2, DENND1A, CNBP, FHL5, IL18, KLK7, LHFPL1, MRPL36, SPATC1, TERF1, CDK7, GMDS, GET4, PADI6, DHX32, MTARC2, VASH1, MRPS5, ZDHHC5, TMEM68, NUF2, PPP1R1B, CALHM5,
TOX3, B3GALNT1, HOXD1, EIF3G, RAMP1, PRKCI, CEP72, MED24, PSMD10, DCAF7, CHIA, RBM41, CUZD1, RALGPS2, ADGRG4, THBS3, XPOT, CCL22, SPIB, PTH2R, APH1A, MAS1, LCMT1, PLXNC1, AGTR1,
MYL6, ROGDI, ATL1, MVP, EXT2, CRP, KCNG3, COPS8, HDAC4, RIOK3, MOXD1, FAM171B, SERPINA6, NLGN3, ALG9, DDN, HENMT1, ASH1L, ZNF335, CLDN10, PAICS, PPP6R3, PPM1G, KYNU, CNOT6L,
MTMR12, COG3, SIRPB1, ZRANB3, LUC7L3, WDR77, GAPDHS, ARHGEF7, ARHGEF28, SLC16A2, GPR162, OTOF, RGS14, SLC6A7, OSCP1, UBE2A, ZSWIM3, CREM, TOP3B, PUM3, OLIG2, RTN4RL1, CIAO3, HMOX2, CLDN6,
PIP5K1B, ABI2, PHF23, ZBTB17, MYH3, OGA, FKBP1A, ADA, PRR16, TECPR2, FBXO21, FIBCD1, CBL, LANCL2, ANKRA2, PER2, ANKRD46, SULT1C2, GALNT11, DHX33, BSN, SEZ6L, MTMR6, NUB1, PLPPR4,
PRELID2, SLAIN1, TRIM27, PACSIN1, TEX13A, C1QTNF7, PKP1, RNF185, OSBPL11, ZNF148, PTPRO, RNF25, THRB, TMEM218, P2RX3, KCTD12, DHX34, PSPH, PDZD11, KIF15, PLSCR4, ATP4A, YBX2, SLC25A14, PCDHGA3,
MTERF4, IL17B, TSPAN7, CHMP1A, PITX3, CDH7, ARGLU1, YOD1, ARHGAP17, TXNRD3, SCN3B, EFCAB6, CXCL16, ACTR3, ASCC2

Low expression (694):
STIP1, NDUFAF8, G6PD, FPR2, ALPI, NAGS, SYDE1, TPST2, SLC35E2B, SNUPN, SLC25A39, GTPBP8, PATL2, CD109, PAQR5, LRRC10B, ACBD7, NMRAL1, FAM170B, HIVEP1, PLCB4, HCN3, DIP2B, HCN2, ABCA7,
KIF13A, ADAMTSL3, ADSS1, PHACTR4, RIIAD1, UQCR10, CLVS1, CHRNE, CHCHD7, SLC16A1, HJURP, RNF112, TMEM169, PRKCB, DOCK11, ARHGEF10L, TMEM250, HAS3, SUCLG1, CFAP300, CCDC120, PHLPP1, VWA8, NR1H2, CA14,
NPC1, TSC22D3, VCL, MAP2K6, UGT8, ODAM, PPP1R14A, TNNT1, SAMD10, SETBP1, RASA4, KCNH2, OPALIN, DNAI2, SORBS3, WDR54, MAP7D2, PAX4, MIER1, DENND5B, MRPS11, SCN1A, MLPH, SLC38A2, CRBN,
NFATC2, FMO3, CYP27A1, RPRD1B, CDR2L, SPAST, ACTRT3, PKP3, SIT1, CLDN11, C9orf50, TMEM65, PCDHB8, PLEKHG3, IL36B, STK33, CHCHD10, TRIM66, KLC4, LGMN, GRAMD2B, SYT15, ANXA5, KRT31, HPSE,
LRCOL1, KIF5A, NDUFA12, LRIG3, NDRG1, PKN3, SEPTIN4, CCR10, CNPPD1, KCNJ10, CNTN6, CLUH, PCYOX1L, SIRT2, CSRP1, COL11A2, CCM2, ZAN, STAG2, NALCN, LPAR6, LGI3, H1-6, DTWD2, FNDC5,
SGCZ, EDN1, MOV10L1, CYP2F1, CA2, COPA, FADS6, NDUFA10, EPAS1, CLDN5, C9orf72, MOG, DNAJC5B, SYTL2, GPX2, TCHP, OR10J5, ABCB9, NUDT18, GPX4, MKRN3, VEGFD, PHGDH, CEBPG, COX6A1,
PTGDS, TSPAN17, SOD3, CARMIL1, USP35, CLDN22, NSMAF, ZNF251, TRMU, OR4K5, PTRH1, CAVIN4, LGI4, DYRK1B, ERVFRD-1, NCCRP1, NLRP3, PPIE, SLU7, LYNX1, CNTN2, FBXW5, CLIC4, TMEM41B, HIP1R,
TSPAN2, DNAJC11, SOD1, VEGFB, ICAM1, FUNDC2, CLEC14A, AHNAK, WDCP, DDIT3, NXPH4, INPP5A, TANGO6, PAK4, TREML1, DDRGK1, SLC6A13, PMP22, SNX19, CPEB2, CRYAB, ENPP2, PSAT1, LOC100507656, DOCK8,
VIM, CENPI, CHCHD3, PSMC6, HADHB, C4orf36, CPM, ERGIC2, TTYH2, DNAAF9, IGSF9B, BOK, AZIN2, IDH3B, CCN2, CDH20, GSN, NBEAL2, ACSL3, PLBD2, EYA4, MCM8, NEIL1, GOLPH3, SPATA31F1,
MAG, MBP, PLEKHH1, LRRC24, TOM1L2, METRN, NPHS1, PSMB6, SGK1, RPS6KB2, DESI1, SC5D, NDUFAB1, HOXA10, NOD1, CREG1, C1QL4, SHC1, OAT, HSPA4, FAF2, MAGEA10, PARVB, CLSTN2, B3GALNT2,
TPGS1, EPHB1, GATM, RHOA, MVB12A, PROM1, ANGPTL2, USP6NL, PCGF2, BLOC1S4, LPAR1, FAN1, SPESP1, ATP8B1, PRR9, AGTRAP, PNN, CLEC5A, BMF, POM121L2, HSP90B1, RUFY2, MAP1B, MOBP, PIEZO1,
DEPTOR, ASPA, CAPN5, CDYL2, PRDX1, SH3TC2, DRC11, FHOD3, IDH2, RASAL3, ZFP30, CCDC78, GBGT1, NR1I2, GPATCH11, DCAF8, SLC12A2, RYK, HIPK3, CMTM2, LRRC8C, IFNLR1, SCRT1, GSR, ESAM,
FNBP1, LLGL1, ARRDC5, TNS1, ZKSCAN2, PDCD6IP, GPANK1, KIAA0513, CAVIN1, NIF3L1, NDUFB5, NFASC, CYB5D1, RAB33A, VWF, SLC25A42, BCL6B, ZSCAN5B, SERPINB1, TCIRG1, NOXA1, GPR179, PSEN2, ZDHHC9, IFNGR1,
PLS1, TJP2, AKAP12, TUBA3E, SNAPIN, OSTF1, SCN4B, SLC20A2, SCRN1, SBK3, ENPP1, TPH1, PTGER1, ITGB1BP1, STXBP3, PTX4, TSTD2, STK24, CDH5, FYB1, ALDH2, NDUFB8, CCR4, PCDHB11, MSI1,
KCNA2, IDO1, IQSEC3, PAQR8, SOX15, COX5A, LYPLA1, ST8SIA1, SFXN5, DGKI, MRGPRX4, TAGLN3, IDH3G, SYNPO2L, UBA7, DMAP1, CDADC1, CENPP, RBM48, CACNA2D2, TTBK2, CTSV, VSIG10L, KIFC3, KLHL9,
EOGT, FBXO3, ATXN7, CCP110, LOC101928991, ATG4A, DCP1B, NAT9, SLC25A25, LYZ, HIPK2, TNNT2, HERPUD1, EIF4A2, NOTCH2, AWAT2, ZIC5, ANKRD44, CNN3, ELOVL5, IWS1, LRCH2, MCAM, UQCC6, NUP54,
ITPK1, TUBB1, POU4F2, SLC25A10, EIF2S2, COL1A2, ZNF91, CAPN2, KIAA0930, GRM3, NFATC3, NANOS3, SLC44A1, ISCU, PLEKHD1, ITFG2, OR4N5, PPTC7, CD55, ONECUT1, PPP1R21, RBMS1, ITGB1, TLCD3B, SHE,
CENPF, KLF1, MIER3, FST, STARD5, FSD1, CERS2, LHFPL6, ANKRD34B, COMTD1, KLK6, CTSC, RAD50, RPP30, NUS1, RASGRP2, BEND5, ZNF385A, PNPLA6, NT5C1A, ATP1B3, FAM170A, FGF18, COPS9, KCTD20,
ENDOG, BPGM, GOLIM4, PTCHD1, GHITM, SLC30A10, RALGDS, EDIL3, ZMYND19, MSANTD3, GTSE1, SNX9, OPTC, EPB41L3, GLRX, ADAM23, SEPTIN7, MRPS28, DNAH7, HAPLN4, CYP2R1, SIK3, CSF1, CLDN12, SLC25A13,
ACHE, RAB44, IGLON5, MPPE1, BSDC1, PCDHB15, OCIAD1, SPATA3, UROD, PI4K2A, FGFR2, SOX13, FBXO33, ERMARD, PSTK, ACSS2, KLHL29, QDPR, MEIS3, C1orf198, GULP1, PSMB9, KRT36, CFH, CLEC4D,
BET1L, LOC390937, PODXL2, RUSC1, ADHFE1, FAM227A, CADPS, PIRT, PPARD, SCRN2, KBTBD12, INAVA, ZBTB45, PEX7, TATDN1, CD9, PDP2, TRIP6, CCDC97, EMB, PIR, EPS15, RGS5, ATP5F1C, GPR37L1,
TMT1A, DNTTIP2, ABCF2, SV2A, ECI1, CCDC61, DCTN1, N4BP3, CDH18, SNX14, TBC1D15, PARP3, HCFC1R1, NUDT5, NIPSNAP2, MAP1A, HSPA9, CST3, CTNS, LMTK1, CFAP100, NTAQ1, TPRA1, PTAR1, OR8I2,
SRARP, ZNF385B, MROH1, GPR107, PDZD7, TRAP1, PC, TPRKB, TMX3, TINAGL1, MRPL19, GRIN1, SYT3, HSPG2, UNC5B, EMC8, GP2, KLHDC8A, PLP1, CDC50B, TIMM10, ERICH6B, SF3B2, SELENOP, TTLL10,
RGS11, YTHDC1, CEP43, FOXH1, ARHGAP35, CORO6, ZNF449, RCAN2, EIF4B, ACER3, MYO1A, PSMA6, CRYBA2, FTO, NFIA, TBC1D9B, DISP1, ACTR1A, DSCAM, PHF5A, DDX51, SAMD4A, PALS2, RPS4Y1, DAAM1,
LRIF1, PCDHGB3, CNTNAP2, LAMTOR4, SERPINA5, SDAD1, KCNIP4, ENPEP, FOXJ1, RAD17, CCL1, SLC2A1, CMC1, EVI2A, CLASP2, CPNE3, COPS5, BAZ2B, MID2, SPSB1, TXNDC16, TXN, PEX16, IGFBP2, NDUFAF5,
POU2F3, TIMM23, CDT1, MECOM, KLHL1, ZCCHC17, AFP, SEMA4B, DBX1, CHML, SSC5D, PTK6, UCKL1, ARFGEF2, TSG101, HSD17B7, ZRANB1, SUCLA2, SIX6, TOP3A, FAM78B, CIB3, ARHGAP30, ZNF688, RPH3A,
MAP7D1, YES1, FA2H, PSMA8, H4C16, PCDH10, MEN1, ARRB1, RIPPLY2, RPSA, LMO4, TUBB4A, C10orf62, MAST2, UQCRHL, DEGS1, PPM1N, NDUFS1, ZC3H12A, MRPS15, SCNM1, TIFA, ELP1, SCARF2, EFHC2,
S100A1, ANTKMT, POU3F2, BAZ2A, WRAP73, ARHGAP21, PEX13, ARL2BP, POP7, TMEM89, FAM184A, IK, ADAMTS6, TH, THY1, RRP1B, LGR6, IL6ST, CD93

Gene set: Cortical amygdalar area, posterior part, lateral zone, layer 3
